Dny890 All4Celline
Homo sapiens, Enrichr library Enrichr Users Contributed Lists 2020

Set type: gene lists contributed by users
Resource: https://maayanlab.cloud/Enrichr

Genes (41):
KRT6B, MSH6, KRT6A, HSPB1, SON, MCM2, RPL4, KRT17, NFKBIZ, KRT6C, EEF1G, DDIT4, IRS1, RPL5, E2F1, FEN1, SLC25A3, HNRNPA2B1, CEBPA, RAN, S100A9, CCNE1, KPRP, CCT8, RPL14,
POLE2, MCM5, NASP, CDC6, CFL1, E2F5, EIF3D, KRT16, MSH2, POLD1, CCNE2, PPIA, MCM4, CCNB1, PKMYT1, CASP14
